Organism: Caenorhabditis elegans
Source: Gene Ontology annotations
Aspect: cellular component
Evidence codes: IBA biological aspect of ancestor; IEA electronic annotation; ISS sequence or structural similarity

Genes annotated directly (4):
- set-1 (Histone-lysine N-methyltransferase set-1;SET domain-containing protein): part of, ISS
- swd-2.1 (Anaphase-promoting complex subunit 4-like WD40 domain-containing protein): part of, IBA
- swd-2.2 (WD_REPEATS_REGION domain-containing protein): part of, IBA
- wdr-5.1 (WD repeat-containing protein wdr-5.1): part of, IBA

Genes annotated directly: part of, IEA; IBA (4):
- ash-2 (B30.2/SPRY domain-containing protein;Set1/Ash2 histone methyltransferase complex subunit ash-2)
- cfp-1 (CXXC-type zinc finger protein 1)
- rbbp-5 (Retinoblastoma-binding protein homolog 5)
- set-2 (Histone-lysine N-methyltransferase set-2)

GO term: Set1C/COMPASS complex
A conserved protein complex that catalyzes methylation of histone H3. In Saccharomyces the complex contains Shg1p, Sdc1p, Swd1p, Swd2p, Swd3p, Spp1p, Bre2p, and the trithorax-related Set1p; in mammals it contains the catalytic subunit (SETD1A or SETD1B), WDR5, WDR82, RBBP5, ASH2L/ASH2, CXXC1/CFP1, HCFC1 and DPY30.
Identifier: GO:0048188
Synonyms: COMPASS complex; Set1/COMPASS complex; Set1C
Parent terms: is a histone methyltransferase complex
